Organism: Homo sapiens
Source: UniBind robust binding sites (part 2 of 3)
Method: ChIP-seq peaks with a well-placed motif match, within 1000 bases of a transcription start site; from most of the collection's experiments

Genes with a site, most supported first, continued:
AL162274.1 STK32C PWWP2B AL451069.2 LINC02870 ENSG00000226900 CFAP46 RPL5P28 ADAM8 FUOM ECHS1 MTG1 SIRT3 PSMD13 IFITM1 ENSG00000288681 IFITM3 AC136475.5 PKP3 SIGIRR ANO9 RN7SL838P PTDSS2 HRAS RASSF7
LMNTD2 LMNTD2-AS1 MIR210 MIR210HG IRF7 AP006621.4 GATD1 GATD1-DT CEND1 AP006621.1 CHID1 ENSG00000198788 MUC5B TOLLIP TOLLIP-DT BRSK2 MOB2 IFITM10 AC068580.1 ENSG00000250644 AC068580.5 ENSG00000230834 AC051649.1 INS-IGF2 INS
CD81 KCNQ1OT1 NUP98 PGAP2 RHOG TRIM6 TRIM6-TRIM34 TRIM3 ENSG00000291143 SYT9 OLFML1 SYT9-AS1 COX6CP5 TMEM9B ENSG00000254860 DENND5A TMEM41B IPO7 ZNF143 ZNF143-AS1 SWAP70 LOC101928008 AMPD3 LYVE1 IRAG1
ZBED5 ZBED5-AS1 ENSG00000289919 ENSG00000254957 KC877392.1 TEAD1 BTBD10 AC021269.3 FAR1 CYP2R1 AC087379.2 ENSG00000254789 PLEKHA7 ENSG00000290957 NUCB2 KCNJ11 SAAL1 ENSG00000255254 TMEM86A E2F8 ENSG00000270607 KIF18A ARL14EP ARL14EP-DT MPPED2
PAX6 ENSG00000281880 PRRG4 QSER1 DEPDC7 ENSG00000255207 CAPRIN1 LOC101929918 ABTB2 SLC1A2-AS1 LOC100419712 LRRC4C ENSG00000255563 AC023442.3 AC068205.1 HSD17B12 ALKBH3 ENSG00000246250 CD82 TP53I11 SLC35C1 CRY2 FREY1 LARGE2 MDK
CHRM4 ARFGAP2 ENSG00000243802 DDB2 NR1H3 MADD PTPMT1 ENSG00000290402 OR10AG1 LOC100129607 PRG2 ZDHHC5 OR9Q1 GLYATL1 WARS1P1 RN7SKP192 AP000640.1 TMEM109 TMEM109-DT TMEM132A ENSG00000256196 SLC15A3 VPS37C TKFC DDB1
SAXO4 SYT7 FADS2 FADS1 MIR1908 MTA2 LBHD1 UQCC3 TMEM179B AP001160.3 SLC3A2 ENSG00000285388 LGALS12 PLAAT3 ATL3 MARK2 MACROD1 DNAJC4 BAD GPR137 PRDX5 TRMT112 CCDC88B CDC42BPG MIR192
MIR194-2 BATF2 SYVN1 CDC42EP2 AP000944.1 ENSG00000277599 ENSG00000289883 LTBP3 EHBP1L1 ENSG00000289339 ENSG00000290026 AP5B1 OVOL1 CFL1 BANF1 EIF1AD PACS1 AP006287.2 KLC2 LOC124902694 CNIH2 ENSG00000245156 AP001107.2 B4GAT1-DT SLC29A2
AP001107.5 DPP3 ENSG00000255517 RBM4 SPTBN2 TOP6BL RCE1 PC MIR3163 C11orf86 KDM2A SSH3 POLD4 AP003419.2 CLCF1 ENSG00000256514 AP003419.3 TBC1D10C PITPNM1 ENSG00000231793 NUDT8 ALDH3B2 ALDH3B1 CHKA ENSG00000255236
C11orf24 LOC105369363 LRP5 GAL CPT1A IGHMBP2 MRPL21 LOC338694 LINC02747 LINC01488 AP007216.2 PPFIA1 ENSG00000289074 ENSG00000279459 SHANK2 NADSYN1 ENSG00000248903 LOC124902815 LAMTOR1 ANAPC15 ART2BP PDE2A PDE2A-AS1 AP002761.2 P2RY2
LOC124902709 ENSG00000256347 UCP2 AP003717.4 MIR326 ARRB1 AP002815.1 UVRAG ENSG00000255507 EMSY EMSY-DT LRRC32 PAK1 AP003680.1 PRCP RNU6-560P ENSG00000254699 MIR6755 ME3 AP003059.2 FZD4 FZD4-DT LOC100420680 ENSG00000279697 CHORDC1
ENSG00000280367 AP003718.1 ENSG00000279304 ENSG00000250519 FUT4 YAP1-DT AP000942.2 LOC102723838 ENSG00000281655 LOC101928535 SLN ACAT1 AP002433.1 POGLUT3 RNA5SP349 FDX1 LAYN AP001781.1 CFAP68 FDXACB1 ENSG00000258529 C11orf52 DLAT BCO2 PTS
LOC124902826 LINC02703 LNC-RHL1 PAFAH1B2 ENSG00000254678 DSCAML1 FXYD2 TMPRSS13 TMPRSS4 SMIM35 MPZL2 ENSG00000280032 ENSG00000255239 BCL9L MIR4492 RN7SL688P UPK2 HYOU1 VPS11 LOC124902769 H2AX NLRX1 RNF26 ENSG00000254892 POU2F3
RPS4XP12 AP001977.1 MIR100 MIR100HG AP001970.1 LOC124900305 ESAM-AS1 ROBO3 HEPACAM HYLS1 FOXRED1 SRPRA TIRAP ST3GAL4 LOC101929473 LINC02098 ENSG00000289223 LINC02873 AP002856.2 NTM-AS3 VPS26B NCAPD3 SLC6A12 B4GALNT3 NINJ2-AS1
RAD52 LINC00942 WNT5B FBXL14 ENSG00000289832 ADIPOR2 ENSG00000271500 CACNA2D4 AC005293.1 FKBP4 TSPAN9 AC005865.2 ENSG00000291189 ENSG00000256969 CD9 PLEKHG6 SCNN1A LTBR AC005840.2 TAPBPL CD27-AS1 GAPDH ENSG00000255966 AC006064.1 COPS7A
AC125494.3 ENSG00000288814 TPI1 LRRC23 ENSG00000111671 RPL13P5 C12orf57 RNU7-1 U47924.2 MIR200C MIR200CHG MIR141 U47924.1 EMG1 PHB2 ENSG00000290146 C1S LPCAT3 C1RL C1RL-AS1 CLSTN3 PEX5 AC018653.1 CD163L1 ENSG00000235868
CLEC4C M6PR LINC00612 A2M-AS1 LOC105369728 ENSG00000291107 KLRF2 CLEC1B OLR1 TMEM52B GABARAPL1 DDX55P1 DUSP16 CREBL2 RPL37AP9 GPRC5D-AS1 LOC105369668 RN7SKP134 PLBD1 PLBD1-AS1 ENSG00000214772 MGP ARHGDIB RERG DERA
RECQL GOLT1B GYS2 AC008250.1 ST8SIA1 ENSG00000250166 LINC02955 KRAS ITPR2 AC092747.1 KLHL42 MANSC4 CCDC91 AC022364.1 CAPRIN2 LINC00941 AC010198.1 ENSG00000226472 ENSG00000290531 DENND5B DENND5B-AS1 ENSG00000233381 ENSG00000242314 RESF1 ENSG00000255760
BICD1 BICD1-AS1 FGD4 PKP2 LINC02963 ENSG00000274293 SLC2A13 GXYLT1 PRICKLE1 PUS7L IRAK4 TMEM117 ARID2 ENSG00000289229 SLC38A2 SLC38A4-AS1 AC025031.4 ENSG00000278896 LOC124902923 LOC124900322 ENSG00000257906 RPAP3 ENSG00000257433 ENSG00000280054 AC004241.4
AC121338.1 ASB8 ZNF641 AC090115.1 ENSG00000197376 SPMIP11 WNT1 KMT2D TUBA1C ENSG00000258101 TROAP RACGAP1 DIP2B ATF1 LETMD1 SMAGP SLC4A8 SLC4A8-AS1 AC068987.2 TMDD1 ENSG00000257137 LINC00592 KRT7-AS KRT89P KRT5
KRT72 KRT73-AS1 KRT4 KRT8 SPRYD3 RARG SLC61A1 TARBP2 MAP3K12 ATP5MC2 ENSG00000274817 ENSG00000277129 HOXC5 NFE2 COPZ1 ZNF385A RDH5 CD63 CD63-AS1 PYM1 AC025162.1 SUOX AC034102.8 ERBB3 MYL6B
COQ10A ENSG00000144785 CNPY2 APOF BAZ2A ATP5F1B SNORD59A PTGES3 NACA ACKR5 NXPH4 COXFA4L2 R3HDM2 R3HDM2-DT INHBE GLI1 MBD6 DTX3 B4GALNT1 OS9 AGAP2 MARCHF9 CYP27B1 LINC03235 SLC16A7
ENSG00000290896 KICS2 ENSG00000243024 LOC124903101 LEMD3 LOC124902953 HMGA2 RNA5SP362 TMBIM4 ENSG00000228144 NTAN1P3 DYRK2 AC078777.1 IL26 SLC35E3 ENSG00000289595 ENSG00000256678 AC025423.1 YEATS4 FRS2 MYRFL KCNMB4 TSPAN8 LGR5 LOC124900332
FAABTP RAB21 ATXN7L3B AC025257.1 CSRP2 AC124784.1 MIR1252 ENSG00000257894 MIR618 PPFIA2-AS2 AC079598.1 TMTC3 CEP290 AC010201.3 AC010201.1 ENSG00000279939 ATP2B1 ATP2B1-AS1 AC009522.1 AC090016.1 LINC01619 ENSG00000245904 EEA1 LOC105369908 ENSG00000257512
SOCS2-AS1 CRADD AC073655.1 MIR5700 MIR7844 USP44 PGAM1P5 HAL ENSG00000257878 ENSG00000289949 CDK17 NEDD1 AC007656.1 MIR1251 RNU4-41P LINC02453 TMPO TMPO-AS1 SLC25A3 ANKS1B ACTR6 ENSG00000257489 GOLGA2P5 GAS2L3 AC010205.1
RNY1P16 RNU6-101P RPL9P24 PAH ENSG00000257415 NT5DC3 ENSG00000257327 HSP90B1 TTC41P MIR3652 HCFC2 GLT8D2 NFYB AC089983.2 CHST11 C12orf75-AS1 NUAK1 TCP11L2 POLR3B AC079385.2 RNA5SP371 PWP1 TMEM119 KCTD10 RNU4-32P
MVK MMAB FAM222A GLTP AC007834.1 AC084876.1 ARPC3 GPN3 FAM216A PPTC7 VHRT ATXN2 ATXN2-AS HECTD4 OAS1 RASAL1 ENSG00000258244 ENSG00000257407 MIR4472-2 MAP1LC3B2 AC125603.3 AC125603.1 HRK NOS1 PEBP1
AC026367.3 HSPB8 PRKAB1 BICDL1 GCN1 RPLP0 PXN MSI1 ENSG00000239881 COQ5 SPPL3 ENSG00000286493 ENSG00000279001 P2RX7 P2RX4 CAMKK2 KDM2B ORAI1 MORN3 TMEM120B RHOF HPD PSMD9 ENSG00000256950 AC069503.4
BCL7A AC069503.1 DIABLO HCAR1 PITPNM2 PITPNM2-AS1 CDK2AP1 SNRNP35 GTF2H3 EIF2B1 LOC105370047 NCOR2 ENSG00000279087 LOC124903045 BRI3BP ENSG00000256128 SLC15A4 PIWIL1 ENSG00000279343 ADGRD1 ENSG00000279993 AC117500.3 RNA5SP378 MMP17 AC131009.2
ENSG00000279283 ENSG00000280150 FBRSL1 PXMP2 POLE ENSG00000256632 ST6GALNAC4P1 ZMYM2 LATS2 ZDHHC20 ENSG00000230022 LOC124903135 SPATA13 ENSG00000273167 MIR2276 C1QTNF9 AL160035.1 USP12 ENSG00000230641 RPL21 ENSG00000234772 ENSG00000275294 ENSG00000229609 LINC00543 LINC00365
LINC00426 USPL1 ALOX5AP ENSG00000236094 B3GLCT FRY ENSG00000237637 N4BP2L1 ENSG00000234535 ENSG00000288767 NBEA SUPT20H PROSER1 NHLRC3 RNY4P14 XTBD1P3 ENSG00000230710 ENSG00000215483 SLC25A15 WBP4 MIR3168 ENSG00000230731 ENSG00000280357 AL359706.1 TPT1
ENSG00000170919 LCP1 RUBCNL AL359880.1 ESD SUCLA2-AS1 SNRPGP14 TRIM13 MIR3613 ENSG00000277752 ENSG00000176124 ENSG00000186047 ENSG00000279677 UTP14C NEK5 LOC101929657 ENSG00000290856 SUGT1 SUGT1-DT MIR759 AL442636.1 TDRD3 PCDH20 ENSG00000279754 KLF12
TBC1D4 UCHL3 ENSG00000261553 ENSG00000178734 LOC124903183 OBI1 SPRY2 GPC6 TGDS RN7SL585P ENSG00000223298 ENSG00000234267 RN7SKP8 TM9SF2 ENSG00000280734 CLYBL ZIC5 AL355338.1 GGACT ITGBL1 RNU1-24P MIR2681 ENSG00000229975 TPP2 TEX30
ABHD13 LIG4 ENSG00000225760 ARHGEF7 ARHGEF7-AS2 MCF2L ENSG00000235280 ENSG00000289354 LAMP1 GRTP1-AS1 ENSG00000233613 DCUN1D2 SLC9D1 TFDP1 LINC00454 ENSG00000238344 TEP1 KLHL33 ANG RNASE4 ENSG00000259171 EGILA EDDM3B AL161668.4 MIR6717
ARHGEF40 TMEM253 LOC100129923 HNRNPC SUPT16H LOC107984643 CHD8 METTL3 TRAV13-2 TRAV16 TRAV18 TRAV30 TRAV38-2DV8 TRD-AS1 TRDD3 TRAJ6 TRAJ5 DAD1 ABHD4 AC243965.2 LRP10 AJUBA ENSG00000280129 CDH24 HOMEZ
BCL2L2 BCL2L2-PABPN1 PABPN1 AP1G2 DHRS2 ENSG00000270618 ENSG00000258887 PCK2 EMC9 RNF31 PSME2 ENSG00000259529 IRF9 TGM1 LTB4R ADCY4 RIPK3 NFATC4 KHNYN CBLN3 AL161663.2 NOVA1-DT SCFD1 HECTD1 HEATR5A
HEATR5A-DT DTD2 ENSG00000203546 AL352984.1 ENSG00000258897 SNX6 CFL2 ENSG00000151327 PSMA6 PAX9 MIPOL1 AL121790.2 ENSG00000289903 TTC6 CLEC14A LOC112268136 SEC23A SEC23A-AS1 ENSG00000286099 ENSG00000258636 ENSG00000289436 ENSG00000286464 MIS18BP1 DNAAF2 ENSG00000259155
NEMF ARF6 SOS2 MAP4K5 ATL1 ABHD12B PYGL ENSG00000258711 RNU6-1291P FERMT2 AL352979.4 DDHD1 DDHD1-DT AL365295.1 AL365295.2 GMFB ENSG00000285774 GCH1 SOCS4 WDHD1 LGALS3 DLGAP5 ATG14 RPL21P6 KTN1
KTN1-AS1 NAA30 ACTR10 TIMM9 KIAA0586 LRRC9 AL133299.1 DHRS7 SIX4 CDC50B PRKCH WDR89 LOC105370532 SGPP1 MTHFD1 ZBTB25 ZBTB1 HSPA2 HSPA2-AS1 RAB15 AL355076.2 FUT8 ENSG00000276116 MIR625 ENSG00000289208
ATP6V1D EIF2S1 MIR5694 PLEKHH1 VTI1B RN7SL369P RN7SL108P ZFP36L1 ENSG00000289626 ENSG00000258531 ACTN1 DCAF5 ENSG00000258957 ENSG00000280073 SLC39A9 ERH PLEKHD1 AL157996.2 ADAM21 SYNJ2BP SYNJ2BP-COX16 TTC9 TTC9-DT ENSG00000259115 AC004817.3
ENSG00000269945 SIPA1L1 SIPA1L1-AS1 RN7SL683P RGS6 DCAF4 PAPLN ENSG00000133961 ACOT4 ENSG00000288797 AC005225.2 MIR4505 MIDEAS MIDEAS-AS1 ZNF410 BBOF1 ENTPD5 DLST ENSG00000279594 AF111167.1 ENSG00000289340 ENSG00000289844 JDP2 ENSG00000259319 ENSG00000289918
BATF IFT43 GPATCH2L AC016526.4 ESRRB ENSG00000258566 VASH1 ENSG00000258569 ANGEL1 AF111169.2 ENSG00000288762 LINC02288 CIPC ENSG00000259164 POMT2 GSTZ1 LOC100422225 ISM2 SPTLC2 ENSG00000258917 SNW1 SLIRP-OT1 ADCK1 GTF2A1 GTF2A1-AS1
RNU7-51P GALC FOXN3 FOXN3-AS1 ENSG00000275198 LINC00642 LINC02317 AL096869.3 ENSG00000287663 SNORA11B AL135818.3 CCDC88C ENSG00000258446 CCDC88C-DT PPP4R3A CATSPERB FBLN5 CHGA ITPK1 AL132642.1 CCDC197 OTUB2 IFI27 SERPINA1 ENSG00000289541
SERPINA11 SERPINA5 AL049839.3 SERPINA3 SERPINA13P DICER1 DICER1-AS1 AL356017.1 SYNE3 SYNE3-AS1 C14orf132 ATG2B GSKIP PAPOLA ENSG00000260806 VRK1 CCDC85C AL160313.1 EVL ENSG00000258560 ENSG00000258982 WARS1 RN7SKP92 AL132711.1 SNORD114-2
MIR377 ENSG00000223403 PPP2R5C ENSG00000289049 MOK ZNF839 ANKRD9 RCOR1 TRAF3 CDC42BPB ENSG00000289207 TNFAIP2 ENSG00000259717 ENSG00000289917 EIF5 ENSG00000291313 BAG5 AL049840.4 AL049840.5 PPP1R13B PPP1R13B-DT AL132712.1 ATP5MJ KIF26A INF2
AL583722.4 ADSS1 AL583722.2 AKT1 ZBTB42 ENSG00000279140 CEP170B JAG2 PACS2 BRF1 TEX22 MTA1 MTA1-DT AL928654.2 CRIP2 TEDC1 IGHE ENSG00000289536 IGHD3-10 IGHD3-9 ENSG00000288730 IGHVIII-5-1 IGHV3-20 IGHV3-52 IGHV4-55
LOC105370728 GABRB3 TJP1 AC022613.2 MTMR10 ENSG00000259720 MIR211 FMN1 KATNBL1 LPCAT4 ACTG1P15 CDIN1 RASGRP1 ENSG00000175779 LOC105370781 ENSG00000259269 ENSG00000278621 GPR176 SRP14 SRP14-DT ANKRD63 RNA5SP392 AC013356.3 PPP1R14D SPINT1
SPINT1-AS1 VPS18 CHAC1 ITPKA MIR4310 TMEM62 MAPDA LCMT2 TUBGCP4 ZSCAN29 SERF2 MIR1282 CTDSPL2 ENSG00000259595 SLC30A4 ENSG00000179362 SQOR AC012405.1 LOC124900354 DUT DUT-AS1 SLC27A2 RN7SL494P GABPB1 GABPB1-IT1
USP8 TRPM7 LOC128092252 SPPL2A RPL32P30 AP4E1 ENSG00000273674 TIPE3 MIR7973-1 MIR7973-2 AC020891.1 DMXL2 MAPK6 LEO1 LOC107983981 NEDD4 ZNF280D ENSG00000285253 TCF12-DT AC025271.3 GCOM1 MYZAP LIPC AC037433.1 ENSG00000240163
ANXA2 ENSG00000259591 TLN2-AS2 TPM1 ENSG00000259498 APH1B AC007950.2 HERC1 DAPK2-AS1 DAPK2 SNX1 SNX22 TRIP4 ANKDD1A ENSG00000289992 DIS3L DIS3L-AS1 TIPIN SNAPC5 MIR4512 SMAD3-AS1 ENSG00000242634 AAGAB IQCH C15orf61
IQCH-AS1 RNU6-1 MIR4312 ANP32A AC027237.4 ENSG00000245750 ENSG00000259215 AC048383.1 LINC02205 UACA THAP10 LRRC49 MYO9A SENP8 CELF6 ENSG00000273025 HEXA HEXA-AS1 ENSG00000260729 AC079322.1 ARIH1 ENSG00000261423 CD276 LOXL1-AS1 LOXL1
STOML1 LOC124903523 AC023300.1 CLK3 AC100835.1 MIR4513 MIR6882 ULK3 COX5A RPP25 PRMT2IP NEIL1 SIN3A IMP3 AC105020.6 LOC101929408 ETFA ENSG00000261232 HMG20A PEAK1 CIB2 IDH3A SKIC8 AC090607.5 IREB2
CHRNB4 RPL21P116 RASGRF1 ENSG00000287408 ABHD17C RPS17 ENSG00000278013 ENSG00000284803 AP3B2 HOMER2 BTBD1 MIR4515 ENSG00000254779 LOC105370947 ENSG00000291159 NMB ZNF592 MIR7706 LINC00052 ISG20 ENSG00000259699 MIR9-3HG ENSG00000241362 MESP1 ENSG00000259441
AP3S2 ARPIN ARPIN-AP3S2 ENSG00000259273 MIR3174 RN7SL736P CRTC3 FURIN RCCD1 ENSG00000258384 CRAT37 SLCO3A1 FAM174B AC106028.2 AC106028.4 ENSG00000289200 ENSG00000272888 ENSG00000288872 AC108457.1 ENSG00000289464 ENSG00000259275 LOC105371006 ENSG00000251209 ARRDC4 ENSG00000259320
IGF1R ENSG00000259621 TTC23 HSP90B2P MEF2A LINS1 ASB7 ALDH1A3 AC019254.1 ENSG00000226942 POLR3K SNRNP25 RHBDF1 HBQ1 DECR2 ENSG00000230428 MCRIP2 WDR90 ENSG00000228201 JMJD8 WDR24 Z92544.2 ENSG00000279255 Z97653.1 METRN
ANTKMT HAGHL CCDC78 MIR662 ENSG00000279136 GNG13 LMF1 SOX8 CEROX1 ENSG00000259910 AC120498.2 TPSP2 UBE2I-AS1 BAIAP3 CLCN7 TELO2 AL031705.1 ENSG00000280062 TMEM204 IFT140 ENSG00000280231 AL133297.1 ENSG00000280327 MRPS34 EME2
NUBP2 SPSB3 IGFALS RPL3L NDUFB10 SYNGR3 AC005606.2 NHERF2 NTHL1 TSC2 PKD1-AS1 RAB26 TRAF7 SNORD60 SNHG19 ENSG00000281010 AC009065.7 PGP ECI1 MIR3677 ABCA3 TBC1D24 AC106820.4 ATP6V0C ENSG00000259784
AMDHD2 ENSG00000215154 LOC652276 KCTD5 ENSG00000279901 PRSS27 SRRM2-AS1 PRSS22 AC003965.2 FLYWCH1 KREMEN2 AC004233.1 ENSG00000289281 AC004233.2 CLDN9 CLDN6 HCFC1R1 THOC6 LOC100128770 BICDL2 LOC124900372 RNU1-125P AC108134.3 LOC124903629 ENSG00000228146
ZNF200 IFT38 NLRC3 DNASE1 AC006111.3 TRAP1 LOC105371062 ENSG00000288935 GLIS2 GLIS2-AS1 VASN CORO7-PAM16 CORO7 HMOX2 NMRAL1 ENSG00000261442 SEPTIN12 SMIM22 UBN1 SEC14L5 EEF2KMT AC026458.2 ABAT ENSG00000260350 NUBP1
ENSG00000289073 PRM3 LOC124900380 MIR548H2 ENSG00000262703 TXNDC11 ENSG00000262420 AC010654.1 CPPED1 SHISA9 LINC02186 MRTFB AC130650.2 MIR365A LINC02130 LINC03107 BFAR NTAN1 NDE1 MARF1 MIR484 ENSG00000261759 TMC5 AC130456.4 VPS35L
IQCK ENSG00000263237 REXO5 ERI2 LYRM1 DNAH3 ANKS4B LOC105371123 AC005632.3 ENSG00000260395 VWA3A LOC105371129 ENSG00000286808 COG7 LOC124903667 CCNYL7 UBFD1 EARS2 NDUFAB1 PALB2 DCTN5 AC008870.3 AC012317.1 RBBP6 TNRC6A
ZKSCAN2 ZKSCAN2-DT AC109449.1 CLN3 ENSG00000261832 SULT1A2 SPNS1 ENSG00000261067 ENSG00000103472 ENSG00000284671 ENSG00000291188 AC009093.4 ENSG00000290680 ZG16 MAZ AC009133.2 MVP ENSG00000238045 CDIPT CDIPTOSP AC120114.2 SEZ6L2 ASPHD1 ENSG00000279789 ENSG00000247735
ALDOA AC093512.1 PPP4C MAPK3 ENSG00000273724 SMG1P5 ZNF771 DCTPP1 AC116348.3 ZNF768 ENSG00000278922 ZNF688 AC002310.2 ZNF785 AC093249.2 ZNF689 ENSG00000289491 ENSG00000260899 TMEM265 PHKG2 ENSG00000280211 BCL7C AC135048.2 VKORC1 ENSG00000280160
KAT8 AC009088.3 PRSS8 PYCARD-AS1 ITGAX AC026471.4 AC074050.2 CLUHP3 LOC100421259 MYLK3 NETO2 ENSG00000260281 PHKB ITFG1 LINC02192 ABCC11 SIAH1 CNEP1R1 MIR6771 LOC124903770 RBL2 AC007342.1 AKTIP IRX3 ENSG00000245694
AC106742.1 IRX6 ENSG00000260765 CES5A AC009102.1 ENSG00000279764 AC009102.2 AC092140.1 AMFR AC026461.3 NUP93 NUP93-DT CETP CFAP69P1 PSME3IP1 ARL2BP PLLP CX3CL1 DOK4 AC092118.2 KIFC3 LOC388282 RNU6-20P RNU6-1110P AC009118.1
GINS3 AC009118.2 GOT2 ENSG00000245768 CDH5 PDP2 CES4A CBFB HSF4 NOL3 ELMO3 ENSG00000280163 FHOD1 LRRC36 TPPP3 ENKD1 C16orf86 TSNAXIP1 RANBP10 NUTF2 NRN1L ENSG00000261884 PSMB10 LCAT DPEP2
AC020978.6 ENSG00000279621 MIR6773 AC020978.4 SLC7A6 SLC7A6OS PRMT7 RNA5SP429 PDF CYB5B WWP2 PDPR ENSG00000279412 HYDIN CMTR2 ZNF23 ENSG00000247324 ZNF19 MARVELD3 AC009097.2 PHLPP2 AC009097.4 ATXN1L HP DHX38
TXNL4B PSMD7-DT PSMD7 AC009053.2 PDPR2P FA2H WDR59 ZNRF1 AC099508.1 ZFP1 BCAR1 TMEM170A ENSG00000261717 TMEM231 LINC02131 NUDT7 WWOX WWOX-AS1 ENSG00000260479 LINC01227 CMC2 CENPN ENSG00000286221 AC009148.1 GAN
ENSG00000289067 ENSG00000279476 MLYCD OSGIN1 ENSG00000260410 HSDL1 DNAAF1 COTL1 KLHL36 CRISPLD2 ENSG00000260340 ZDHHC7 MIR5093 AC018695.9 CLMB COX4I1 EMC8 ENSG00000289932 ENSG00000279907 AC135012.2 LINC01082 C16orf95 C16orf95-DT FBXO31 MAP1LC3B
ENSG00000260498 SLC7A5-AS1 CA5A ENSG00000260443 AC138512.1 ZFPM1 MIR5189 IL17C MVD SNAI3-AS1 SNAI3 RNF166 CTU2 ENSG00000224888 APRT ENSG00000261226 ENSG00000256982 SLC22A31 ZNF778 ZNF778-DT ANKRD11 ANKRD11-AS2 ENSG00000287351 RNU6-430P ENSG00000197912
RPL13 ENSG00000200084 DPEP1 SPATA2L VPS9D1-AS1 VPS9D1 ZNF276 FANCA SPIRE2 DEF8 CENPBD1P AFG3L1P DBNDD1 DRC4 URAHP AC133919.2 ENSG00000262708 ABR INPP5K PITPNA-AS1 TLCD2 MIR22 WDR81 MIR22HG SERPINF2
RTN4RL1 AC090617.2 SMG6 SGSM2 TSR1 ENSG00000289388 ENSG00000272911 RAP1GAP2-AS1 SPATA22 ENSG00000263219 ANKFY1 UBE2G1 MYBBP1A GGT6 CXCL16 GLTPD2 ENSG00000280254 ENO3 SPAG7 AC004771.4 KIF1C INCA1 C1QBP DERL2 MIS12
PIMREG MED31 C17orf100 ENSG00000274114 ENSG00000290366 MIR497 MIR195 DLG4 ACADVL MIR324 ENSG00000279641 ELP5 CTDNEP1 CLDN7 ENSG00000262302 YBX2 GPS2 KCTD11 ZBTB4 ENSG00000181222 SHBG KDM6B NAA38 CNTROB TMEM107
ENSG00000266824 MIR4521 KRABD2 AC135178.4 PIK3R5 PIK3R5-DT USP43 AC118755.2 AC005323.1 SCO1 ADPRM ZNF18 ENSG00000289910 AC005244.2 AC005304.1 AC005224.2 ENSG00000230647 LOC124903931 ENSG00000279660 ENSG00000179277 UBB AC104024.3 ENSG00000225442 PLD6 RASD1
AC020558.1 RAI1 SMCR5 AC122129.2 ENSG00000279428 MIEF2 SHMT1 EVPLL MFAP4 SLC47A1 ENSG00000231625 AC115989.1 ALDH3A1 AC087393.2 TMEM11 TMEM11-DT ENSG00000289453 MAP2K3 PDLIM1P2 AC068418.1 AC068418.2 AC132825.3 LOC124903956 LINC03146 KSR1
ITM2BP1 NOS2 ENSG00000266527 RPS29P22 TMEM97 POLDIP2 VMA12 ENSG00000258924 ENSG00000273171 AC015917.2 SLC46A1 PROCA1 TLCD1 AC010761.6 AC010761.4 PHF12 ENSG00000263709 MYO18A TP53I13 ENSG00000290082 RNU6-920P RNF135 AC138207.4 EVI2B RN7SL45P
MIR193A AC003101.2 MIR365BHG COPRS AC079336.1 AC004223.4 RFFL AC022916.4 SLFN5 AC022916.1 ENSG00000289211 SLFN11 AC015911.2 SLFN14 PEX12 ENSG00000275688 CCL15 CCL23 CCL3-AS1 PIGW MYO19 GGNBP2 DHRS11 MRM1 TADA2A
ACACA SYNRG AC243585.2 MIR4726 LOC105371762 CISD3 LOC100287808 PCGF2 PIP4K2B PLXDC1 CACNB1 GRB7 IKZF3 GSDMA CSF3 ENSG00000265799 NR1D1 ENSG00000279199 WIPF2 RARA RARA-AS1 IGFBP4 KRT15 KRT19 LINC00974
ENSG00000278954 C17orf113 AC099811.1 STAT5A STAT5B ENSG00000289579 CAVIN1 ATP6V0A1 MIR5010 MLX TUBG1 RETREG3 AC100793.4 RAMP2 RAMP2-AS1 BECN1 PSME3 MIR6781 AOC3 G6PC1 BRCA1 NBR2 NBR1 ENSG00000267002 ENSG00000267340
RNU6-470P ENSG00000237888 ETV4 MPP2 G6PC3 ATXN7L3 ATXN7L3-AS1 UBTF AC003043.2 ENSG00000267750 GJC1 AC015936.2 MIR6784 HEXIM1 AC142472.1 HEXIM2 ENSG00000224505 ENSG00000267446 ARHGAP27 MAPT WNT3 EFCAB13 KPNB1 KPNB1-DT TBKBP1
SP6 PRR15L AC018521.4 AC004477.3 AC103702.1 HOXB-AS3 ENSG00000251461 B4GALNT2 ABI3 GNGT2 NXPH3 ENSG00000204584 AC009720.1 AC015909.3 ENSG00000249406 ACSF2 RSAD1 EPN3 CACNA1G AC005921.2 ANKRD40 TOB1 TOB1-AS1 TMEM100 NOG
RNU6-1158P ENSG00000262408 AKAP1 AKAP1-DT AC007114.2 AC015845.2 MRPS23 AC015813.4 MPO LOC124904154 RNU1-52P TRIM37 LOC124904039 YPEL2 TUBD1 RPS6KB1 RNFT1 RNFT1-DT ENSG00000267526 AC025048.1 ENSG00000266943 AC005746.3 TBX2 AC005746.2 ENSG00000267280
BRIP1 ENSG00000265262 CYB561 DCAF7 ENSG00000288894 TACO1 ENSG00000125695 CD79B ENSG00000285947 SNORD104 SNHG25 SNORA50C ENSG00000281311 TEX2 PECAM1 SMURF2 AMZ2P1 GNA13 ENSG00000264630 AC006947.1 CACNG4 ENSG00000289877 HELZ ENSG00000266473 C17orf58
ENSG00000267472 SLC16A6 ARSG ENSG00000283376 ABCA8 ABCA5 LINC01483 ENSG00000228639 LINC01152 SSTR2 ENSG00000264860 COG1 AC032019.1 LINC00469 KIF19 CD300LF NHERF1 ENSG00000266036 MIR3615 FDXR CDR2L ATP5PD KCTD2 ENSG00000270993 SLC16A5
AC022211.3 NUP85 MIF4GD MIF4GD-DT SLC25A19 CASKIN2 TSEN54 SMIM5 ERLN AC087749.2 GALK1 MIR4738 TRIM65 AC087289.2 ACOX1 TEN1 TEN1-CDK3 CDK3 EVPL UBALD2 PRPSAP1 SPHK1 CYGB SNORD1B SNORD1A
LOC105274304 MFSD11 SRSF2 MGAT5B SEC14L1 TMC8 SYNGR2 ENSG00000267624 ENSG00000279886 LINC01993 SOCS3 SOCS3-DT LOC124900399 ENSG00000289922 USP36 C1QTNF1 C1QTNF1-AS1 AC233701.1 AC100791.1 LINC01978 AC116025.2 GAA SLC26A11 SGSH RNF213
CHMP6 AC127496.5 BAIAP2 MIR1250 AC027601.3 CEP131 ENSG00000185168 RENO1 AC110285.5 ENSG00000279692 MIR4740 ENSG00000278200 ENSG00000289140 ACTG1 ENSG00000289182 FSCN2 NPLOC4 MIR6786 AC139530.1 ENSG00000262660 MRPL12 SLC25A10 GCGR MCRIP1 ENSG00000262831
P4HB AC145207.2 PCYT2 ASPSCR1 RAC3 DCXR FASN CCDC57 SLC16A3 CSNK1D ENSG00000287737 HEXD OGFOD3 NARF NARF-AS2 ENSG00000279744 FOXK2 WDR45B FN3KRP ENSG00000263063 FN3K QTGAL AC144831.1 CLUL1 ENOSF1
SMCHD1 LPIN2 MYL12A AP005329.3 AP001025.1 IGLJCOR18 ENSG00000266373 DLGAP1-AS5 PTPRM LOC124904242 RAB12 TOMM20P3 MTCL1 NDUFV2-AS1 AP005432.1 PPP4R1 ENSG00000263627 RAB31 AP005271.1 AP006219.2 AP001180.2 AP005120.1 IMPA2 ENSG00000266955 ANKRD62
LOC100533852 PSMG2 SPIRE1 CEP76 AP005482.2 PTPN2 LDLRAD4 RNU6-316P GREB1L GREB1L-DT AC015878.2 ESCO1 AC106037.3 MIR320C1 RPL34P32 CABLES1 AC011731.1 RIOK3 RMC1 NPC1 OSBPL1A TAF4B AC007996.1 AC090206.1 PCAT18
DSC2 ENSG00000265888 TTR ENSG00000280380 RNF125 ENSG00000263917 GAREM1 LOC112268208 ENSG00000228835 ZNF24 MIR3929 MOCOS COSMOC ENSG00000280365 SLC14A1 EPG5 ATP5F1A ARK2N ENSG00000279366 ENSG00000286583 ENSG00000278983 SMAD7 DYM ENSG00000267322 MYO5B
CFAP53 SKA1 LINC01919 LINC01929 FECH NEDD4L ENSG00000267396 ZNF532 KDSR KDSR-DT CCDC102B ENSG00000264444 CD226 ENSG00000264340 ENSG00000287295 ENSG00000276397 ZNF236 AC018529.1 MBP AC021594.2 SLC66A2 HSBP1L1 ENSG00000282508 PLPP2 TPGS1
ENSG00000266933 BSG ENSG00000267751 HCN2 ENSG00000267036 FGF22 FSTL3 PALM MISP PTBP1 CFD AC005379.1 ENSG00000290166 ENSG00000267736 ENSG00000288704 AC005330.1 PWWP3A ENSG00000279488 ENSG00000248015 REEP6 PCSK4 ADAMTSL5 MBD3 UQCR11 ENSG00000267059
RNU6-1223P ATP8B3 KLF16 AC012615.5 ADAT3 SCAMP4 IZUMO4 MOB3A DOT1L PEAK3 LINC01775 ZNF554 ZNF57 TLE5 TBXA2R CACTIN-AS1 CACTIN MATK AC016586.1 ZBTB7A YJU2 ENSG00000280247 STAP2 AC104521.1 SH3GL1
SEMA6B ENSG00000290068 TICAM1 PLIN3 UHRF1 PTPRS LOC105372253 ENSG00000267740 RFX2-AS1 ACER1 KHSRP CRB3 AC010503.1 AC010503.2 ENSG00000269680 SH2D3A AC025278.1 INSR ARHGEF18 ENSG00000267852 MCOLN1 PNPLA6 ENSG00000268614 CLEC4M MAP2K7
AC010336.1 SNAPC2 AC010336.2 ENSG00000167774 RPS28 NDUFA7 KANK3 MARCHF2 ZNF414 NFILZ MUC16 ENSG00000267332 ZNF559 ZNF559-ZNF177 ZNF562 FBXL12 UBL5 OLFM2 C3P1 ICAM4 ATG4D SMARCA4 RN7SL192P LDLR MIR6886
AC011472.3 ENSG00000267174 RAB3D SWSAP1 AC024575.1 PRKCSH ODAD3 ZNF627 AC008543.3 ZNF441 ZNF440 ZNF69 ZNF433 ZNF433-AS1 ZNF844 ENSG00000213297 ZNF625 ZNF442 ENSG00000230310 AC018761.3 MIR5684 PRDX2 THSD8 RNASEH2A RAD23A
LYL1 NACC1 STX10 IER2 ZSWIM4 MIR27A MIR23A MIR24-2 ENSG00000267519 MIR181D MIR181C RFX1 AC022098.4 MISP3 MIR1199 ENSG00000141858 PRKACA LOC124904642 ASF1B ADGRL1-AS1 PKN1 TECR MIR639 ADGRE2 AKAP8
AC005785.1 CYP4F22 ENSG00000269516 CYP4F8 AC093072.1 CYP4F3 AC004597.1 UCA1 CLEC4OP CYP4F11 HSH2D AP1M1 AC020911.3 KLF2-DT AC008764.5 MED26 ENSG00000141979 TMEM38A SMIM7 ENSG00000268790 AC010463.3 ABHD8 MRPL34 ANO8 GTPBP3
TMEM221 PGLS PGLS-DT ARRDC2 MAST3 IFI30 IQCN JUND MIR3188 ENSG00000241464 PGPEP1 MIR3189 SSBP4 ISYNA1 UBA52 UPF1 GDF1 CERS1 GATAD2A LPAR2 GMIP ZNF93 ZNF730 AC074135.1 ZNF724
RPSA2 ZNF276-AS1 LINC00906 C19orf12 ENSG00000289030 AC008798.2 AC008507.2 PDCD5 CEP89 FAAP24 ENSG00000267714 AC008738.6 AC008738.3 AC008738.5 AC008738.2 ENSG00000277013 ENSG00000289539 UBA2 ENSG00000269811 ENSG00000279971 ZNF302 SCGB2B2 ENSG00000279329 ZNF30 ENSG00000270876
ZNF792 GRAMD1A ENSG00000269303 FXYD3 MIR6887 ENSG00000221857 FXYD1 ENSG00000279619 FXYD5 LSR USF2 MAG RBM42 KMT2B U2AF1L4 ENSG00000188223 PSENEN ENSG00000267120 NFKBID TYROBP ENSG00000280023 LINC00665 ZFP14 AC092295.1 ZNF260
ZNF567 ENSG00000225975 ZNF790 ZNF383 ZNF527 ZNF570 ZNF569 ZNF607 ENSG00000267552 AC093227.1 C19orf33 AC104534.1 ECH1 AC011455.1 SARS2 FBXO27 NCCRP1 ENSG00000268510 ENSG00000213926 IFNL1 MIR4530 TIMM50 EID2 DYRK1B FBL
PSMC4 ZNF780A AC005614.1 ENSG00000269749 CCNP MIR641 PRX SERTAD1 AC010271.2 SERTAD3 SERTAD3-AS1 BLVRB SPTBN4 NUMBL EGLN2 CYP2T1P CYP2S1 AC011510.1 AXL TGFB1 AC011462.4 PCAT19 AC243960.3 ENSG00000289298 CEACAM21
AC243960.1 CEACAM6 ARHGEF1 ZNF574 ENSG00000289115 PHLDB3 ZNF576 IRGQ SRRM5 SMG9 KCNN4 LYPD5 CEACAM19 ENSG00000288773 BCL3 ENSG00000236807 LOC124900431 BCAM GEMIN7 NKPD1 EXOC3L2 KLC3 PPP1R13L POLR1G EML2-AS1
GIPR NANOS2 LOC93429 PTGIR DACT3 AC008635.1 NPAS1 CCDC9 AC008532.1 C5AR2 BICRA SULT2A1 ELSPBP1 ZNF114 ENSG00000268186 KDELR1 LMTK3 SACK1E IZUMO1 FUT1 RNU6-317P LOC105372432 PLEKHA4 NUCB1 PPFIA3
DKKL1 SLC17A7 RCN3 AC011495.2 RRAS PNKP ENSG00000289950 LOC105372441 KLK6 AC011483.1 KLK8 AC011473.1 KLK13 SIGLEC7 SPACA6 MIRLET7E MIR99B MIR125A SPACA6-AS1 FPR1 ZNF432 AC011468.5 ZNF616 PPP2R1A ZNF836
ENSG00000267827 AC010320.1 ZNF610 ZNF808 ZNF701 ZNF83 LOC122539214 ZNF611 ZNF600 ZNF28 ZNF468 ZNF321P ZNF415 ZNF665 ZNF677 HMGN1P32 ENSG00000238150 ENSG00000228323 CACNG7 NDUFA3 OSCAR TMC4 TSEN34 ENSG00000224579 ENSG00000249189
AC245884.1 AC245884.9 LENG9 CDC42EP5 RDH13 EPS8L1 PPP1R12C AC010327.8 TNNT1 DNAAF3-AS1 AC010327.5 AC010327.7 PPP6R1 KMT5C TMEM238 ISOC2 ENSG00000279063 SSC5D SBK2 RFPL4AP1 ENSG00000279794 ZNF550 ZNF530 TPRG1LP1 ZNF586
ZNF552 ZNF417 ENSG00000269476 ZNF256 ZNF606 ZNF606-AS1 ZNF274 ZNF544 ENSG00000283515 ZNF8-ERVK3-1 ZNF8-DT ZNF8 A1BG ZNF837 RPS5 MIR4754 RNF225 ZNF584 ENSG00000232098 ZBTB45 ACP1 AC093390.2 TRAPPC12 AC108488.1 RNASEH1
RNASEH1-DT ENSG00000286905 RNF144A GRASLND LINC01871 ENSG00000236790 ENSG00000290023 AC093904.4 ASAP2 ENSG00000213772 IAH1 ENSG00000243491 TAF1B AC104794.4 KLF11 ODC1 ENSG00000257135 KCNF1 AC099344.2 LINC00570 GREB1 MIR4429 RNU2-13P RNA5SP85 NTSR2
AC106875.2 LPIN1 MIR3125 DDX1 KCNS3 LINC00954 TTC32 ENSG00000271991 SDC1 PUM2 RHOB ENSG00000290108 RPS13P4 TP53I3 PFN4 FAM228B ENSG00000276087 ENSG00000233747 ITSN2 EFR3B DNMT3A KIF3C GAREM2 CIMIP2C RPL37P11
SLC35F6 AGBL5 AGBL5-AS1 OST4 ABHD1 PREB EIF2B4 SNX17 SUPT7L SLC4A1AP ENSG00000277035 FOSL2-AS1 PPP1CB LOC100505774 CLIP4 LCLAT1 ENSG00000230118 CAPN13 EHD3 SLC30A6 SLC30A6-DT BIRC6 LINC00486 EIF2AK2 ARL14EPP1
NDUFAF7 CEBPZ ENSG00000225402 CYP1B1 CYP1B1-AS1 ATL2 LINC02613 HNRNPLL GALM DHX57 MORN2 LINC01913 LINC01914 MTA3 LINC01819 LOC107985876 SIX2 RN7SL817P AC073283.1 CALM2 ENSG00000273269 KCNK12 LOC100506235 PSME4 ENSG00000289065
ENSG00000271894 CCDC85A ENSG00000233723 PUS10 PEX13 SANBR COMMD1 AC092567.1 OTX1 MDH1 WDPCP UGP2 ENSG00000288932 LGALSL ENSG00000223935 LINC02579 SERTAD2 RN7SL211P SPRED2 LOC105369167 RN7SL635P LINC01873 MEIS1 PNO1 DNAAF10
PPP3R1 AC017083.1 PPP3R1-AS1 BMP10 GKN1 ANXA4 GMCL1 ENSG00000275381 SNRNP27 LINC01816 PCYOX1 TGFA ATP6V1B1 AC007881.2 NAGK AC007881.3 DYSF ENSG00000289615 LOC124900538 SPR EMX1 SFXN5 NOTO FBXO41 NAT8
AC092653.1 DUSP11 LOC112268419 DGUOK DGUOK-AS1 ENSG00000279181 ENSG00000257800 AC073263.1 SLC4A5 ENSG00000234521 RTKN MRPL53 AC005041.3 LOXL3 LINC01291 LINC01293 TACR1-AS1 LRRTM4-AS1 ENSG00000186854 AC022210.2 TGOLN2 ENSG00000290110 RETSAT ELMOD3 MAT2A
PARTICL VAMP8 IMMT AC009309.1 RNF103 CD8A FABP1 ENSG00000288734 AC103563.2 ENSG00000288960 ENSG00000287362 MRPS5 PROM2 KCNIP3 DUSP2 AC012307.1 STARD7 ENSG00000204685 TMEM127 ANKRD39 SEMA4C FAM178B ENSG00000270252 RNU7-96P VWA3B
INPP4A CRACDL TSGA10 LIPT1 ENSG00000273155 REV1 ENSG00000270699 PDCL3 TBC1D8 TBC1D8-AS1 RFX8 LOC105373514 IL1R1 IL18R1 ENSG00000256637 LINC02946 UXS1 SULT1C2 SULT1C4 GCC2-AS1 NPHP1 MTLN BUB1 LOC105373554 ACOXL
ACOXL-AS1 AC068491.3 ENSG00000227842 ENSG00000236307 ENSG00000225496 ZC3H8 ZC3H6 RGPD8 POLR1B AC012442.2 AC012442.1 IL1RN ACTR3 AC110769.2 CCDC93 ENSG00000279227 STEAP3 DBI C2orf76 CFAP221 TMEM185B RALB AC012363.2 CLASP1 NIFK-AS1

Transcription factor: NR2F2 (nuclear receptor subfamily 2 group F member 2)
